Organism: Caenorhabditis elegans
Source: Alliance of Genome Resources curated wild-type expression

Genes expressed here (48):
- acr-5 (Acetylcholine receptor subunit alpha-type acr-5): (Nematoda Life Stage, in situ reporter) PMID:33378642
- ahr-1 (Aryl hydrocarbon receptor protein 1): (Nematoda Life Stage, in situ reporter) PMID:15136141
- ceh-100 (Homeobox domain-containing protein): (L4 larva Ce, expression assay) PMID:32814896
- ceh-14 (LIM/homeobox protein ceh-14): (L4 larva Ce, in situ reporter) PMID:32814896; (Nematoda Life Stage, in situ reporter) PMID:23608457; 2 more
- ceh-21 (Homeobox protein ceh-21): (L4 larva Ce, in situ reporter) PMID:32814896
- ceh-30 (Homeobox protein ceh-30): (L4 larva Ce, in situ reporter) PMID:32814896
- ceh-38 (Homeobox protein ceh-38;One cut domain family member): (L4 larva Ce, in situ reporter) PMID:32814896
- ceh-39 (Homeobox protein ceh-39): (L4 larva Ce, in situ reporter) PMID:32814896
- ceh-41 (Homeobox domain-containing protein): (L4 larva Ce, in situ reporter) PMID:32814896
- ceh-44 (Homeobox protein cut-like ceh-44): (L4 larva Ce, expression assay) PMID:32814896
- ceh-48 (One cut domain family member): (L4 larva Ce, in situ reporter) PMID:32814896
- ceh-58 (Homeobox domain-containing protein): (L4 larva Ce, expression assay) PMID:32814896
- ceh-74 (Homeobox domain-containing protein): (L4 larva Ce, in situ reporter) PMID:32814896
- ceh-82 (Homeobox domain-containing protein): (L4 larva Ce, in situ reporter) PMID:32814896
- ceh-88 (Homeobox domain-containing protein): (L4 larva Ce, in situ reporter) PMID:32814896
- ceh-89 (Homeodomain-only protein): (L4 larva Ce, expression assay) PMID:32814896
- dkf-1 (Serine/threonine-protein kinase dkf-1): (Nematoda Life Stage, in situ reporter) PMID:16613841
- dmd-3 (Doublesex- and mab-3-related transcription factor dmd-3): (L4 larva Ce, expression assay) PMID:30599092; (adult Ce, expression assay) PMID:30599092
- dop-1 (Dopamine receptor 1): (Nematoda Life Stage, in situ reporter) PMID:14739932
- dop-6 (G-protein coupled receptors family 1 profile domain-containing protein): (Nematoda Life Stage, in situ reporter) PMID:33378642
- eat-4 (Major facilitator superfamily (MFS) profile domain-containing protein;putative vesicular glutamate transporter eat-4): (Nematoda Life Stage, in situ reporter) PMID:33378642; (Nematoda Life Stage, in situ reporter) PMID:24243022
- exc-7 (RRM domain-containing protein): (newly molted young adult hermaphrodite Ce, expression assay) PMID:32550450
- flp-11 (SPLDEEDFAPESPLQ-amide): (Nematoda Life Stage, in situ reporter) PMID:15236235
- gnrr-6 (G-protein coupled receptors family 1 profile domain-containing protein): (Nematoda Life Stage, in situ reporter) PMID:32555288
- ida-1 (Receptor-type tyrosine-protein phosphatase-like ida-1): (Nematoda Life Stage, in situ reporter) PMID:15180830; (Nematoda Life Stage, in situ reporter) PMID:11086294; 1 more
- inx-19 (Innexin-19): (Nematoda Life Stage, in situ reporter) PMID:33378642
- lim-7 (LIM/homeobox protein lim-7): (L4 larva Ce, in situ reporter) PMID:32814896
- lin-41 (Protein lin-41): (Nematoda Life Stage, expression assay) PMID:35622497
- mab-23 (DM domain-containing protein mab-23): (Nematoda Life Stage, in situ reporter) PMID:12231628
- ncr-1 (NPC intracellular cholesterol transporter 1 homolog 1): (Nematoda Life Stage, in situ reporter) PMID:15509773
- nmgp-1 (Neuronal Membrane GlycoProtein): (adult hermaphrodite Ce, in situ reporter) PMID:34816431
- nmr-1 (LITAF domain-containing protein): (Nematoda Life Stage, in situ reporter) PMID:33378642
- nob-1 (Homeobox protein nob-1): (L4 larva Ce, in situ reporter) PMID:32814896; (Nematoda Life Stage, in situ reporter) PMID:35226663
- ocr-2 (Ion transport domain-containing protein): (Nematoda Life Stage, in situ reporter) PMID:33378642
- odr-2 (Homolog of Odr-2 (Two);Protein quiver;Protein sleepless): (Nematoda Life Stage, in situ reporter) PMID:33378642
- pezo-1 (Piezo-type mechanosensitive ion channel component 1): (Nematoda Life Stage, in situ reporter) PMID:35100363
- php-3 (Homeobox protein php-3): (L4 larva Ce, expression assay) PMID:32814896; (Nematoda Life Stage, expression assay) PMID:35226663
- plr-1 (putative E3 ubiquitin-protein ligase plr-1): (Nematoda Life Stage, in situ reporter) PMID:24401370
- ptl-1 (Microtubule-associated protein): (Nematoda Life Stage, in situ reporter) PMID:21408209
- rcan-1 (Calcipressin-like protein): (Nematoda Life Stage, in situ reporter) PMID:21408209
- srab-12 (Serpentine Receptor, class AB (class A-like)): (Nematoda Life Stage, in situ reporter) PMID:15618405
- srh-127 (Serpentine Receptor, class H): (Nematoda Life Stage, in situ reporter) PMID:29293491
- srv-8 (Serpentine Receptor, class V): (Nematoda Life Stage, in situ reporter) PMID:29293491
- tmc-1 (Transmembrane channel-like protein 1): (Nematoda Life Stage, in situ reporter) PMID:36369281; (Nematoda Life Stage, in situ reporter) PMID:25695879
- unc-73 (CRAL-TRIO domain-containing protein;DH domain-containing protein;Rho guanine nucleotide exchange factor 26;Triple functional domain protein): (Nematoda Life Stage, in situ reporter) PMID:9529254
- unc-86 (Transcription factor unc-86): (Nematoda Life Stage, in situ reporter) PMID:33378642; (L4 larva Ce, expression assay) PMID:32814896; 1 more
- unc-9 (Innexin;Innexin unc-9): (Nematoda Life Stage, in situ reporter) PMID:19621339
- vab-7 (Homeobox protein vab-7): (L4 larva Ce, expression assay) PMID:32814896

Structure: PHCL
Neuron, striated rootlet in male, possibly sensory in tail spike
Identifier: WBbt:0004362
Parent terms: is a lumbar left ganglion neuron; is a PHC
